speckle
Homo sapiens, Harmonizome dataset GeneRIF Biological Term Annotations

Set type: biological term
Association: gene-biological term associations from literature-supported statements describing functions of genes
Measurement: association by literature curation

Genes (15):
ALYREF, BRD4, CDK9, CRYAB, DMPK, DYRK1A, HEXIM1, HSPA1A, RANBP2, RN7SK, SAFB, SS18, SSX1, SSX2, TFIP11
